Organism: Caenorhabditis elegans
Source: WormEnrichr library Phenotypes WormBase 2018
Set type: genes associated with a phenotype

Genes (96):
lin-39 cul-2 21ur-15583 unc-5 hst-6 ctl-3 gex-2 B0041.8 lad-2 max-2 sax-5 gex-3 vab-1 sdn-1 unc-73 egl-9 ast-1 unc-129 ced-10 goa-1 hst-2 unc-27 unc-40 Y32F6B.8 vab-3
pak-1 cwn-2 dpy-18 pst-1 F34H10.1 slt-1 mab-9 tir-1 rax-5 plx-2 ceh-13 egl-15 sup-17 T28A8.3 cfz-2 sax-3 unc-17 mig-10 B0041.5 homt-1 C08E8.7 rax-4 cha-1 K08C9.7 mig-2
unc-116 nck-1 rac-3 wve-1 unc-71 rax-2 rga-8 T24D1.3 unc-44 unc-76 asd-2 ten-1 pha-2 madd-2 pde-6 unc-6 cam-1 mab-20 unc-70 ctl-1 fln-1 unc-104 rnp-6 daf-12 rax-3
hse-5 rack-1 axl-1 unc-13 pag-3 mdt-18 efn-4 vem-1 vhl-1 fax-1 rax-6 mnm-2 unc-39 Y105E8B.9 wsp-1 rac-2 Y105E8B.10 F56A11.14 ptp-3 unc-34 unc-51

Set: axon guidance variant WBPhenotype:0000384
